Organism: Xenopus tropicalis
Source: Gene Ontology annotations
Aspect: biological process
Evidence codes: IBA biological aspect of ancestor; IEA electronic annotation; ISS sequence or structural similarity

Genes annotated directly (4):
- foxb1 (forkhead box B1): acts upstream of or within, ISS
- kdm7a (lysine (K)-specific demethylase 7A): acts upstream of or within, ISS
- lrp6 (LDL receptor related protein 6): acts upstream of or within, IEA
- otx1 (orthodenticle homeobox 1): involved in, IBA

GO term: midbrain development
The process whose specific outcome is the progression of the midbrain over time, from its formation to the mature structure. The midbrain is the middle division of the three primary divisions of the developing chordate brain or the corresponding part of the adult brain (in vertebrates, includes a ventral part containing the cerebral peduncles and a dorsal tectum containing the corpora quadrigemina and that surrounds the aqueduct of Sylvius connecting the third and fourth ventricles).
Identifier: GO:0030901
Synonyms: mesencephalon development
Parent terms: is a animal gross anatomical part developmental process; part of brain development
Child terms with annotated genes: corpora quadrigemina development (1)
